NOMO-1
Homo sapiens, Harmonizome dataset Sanger Dependency Map Cancer Cell Line Proteomics

Link: https://cellmodelpassports.sanger.ac.uk/passports/SIDM00580
Set type: cell line
Association: gene-cell line associations by differential expression of genes across cell lines
Measurement: protein expression by mass spectrometry

Higher abundance (99):
HMGCS1 F13A1 TAOK3 EIF4H NRGN ATG3 CA2 ARPC1B S100A9 MTMR12 TRIM21 LYZ ARPC2 PAPSS1 POP4 CTSG SCPEP1 RAB27A CDK6 MSRA CDON REEP4 ARPC3 GSN TLN1
TEX2 PTPRE CAPZA1 KBTBD2 PLS1 ACTR2 RNASEH2A SH3RF1 AKR7A2 SH3BP1 VEZF1 FAM107B SIPA1L3 CAT ZKSCAN2 CLIC1 CDC42 LAT2 KIAA0930 PYCARD GPSM3 COTL1 CAB39 CRCP ARHGEF6
ANTXR1 GOLPH3 ITGAM S100A8 CYBB UVRAG SERPINB8 SUB1 BIN2 ACSS2 MYLK YWHAG CSF3 EVI2B ITGB2 MSN CYP51A1 CSTA SH3KBP1 ARL8B OSTF1 CAMK1 ATXN10 COMMD9 LAMB3
AK2 XPNPEP1 MAPK14 RNPEP MT1F RHOG PAK1 HEBP2 VAMP8 HOMER3 MAN2B1 TMSB4X STK10 RUFY1 STXBP2 GRB2 LOC102723922 VASP CHEK1 APOBR SAMHD1 MAPKAPK5 ACTR3 TDRD7

Lower abundance (100):
- ABHD16A (abhydrolase domain containing 16A, phospholipase)
- ABT1 (activator of basal transcription 1)
- AGTPBP1 (ATP/GTP binding carboxypeptidase 1)
- ALDH18A1 (aldehyde dehydrogenase 18 family member A1)
- ARIH2 (ariadne RBR E3 ubiquitin protein ligase 2)
- ARL4C (ARF like GTPase 4C)
- BAG2 (BAG cochaperone 2)
- BCKDK (branched chain keto acid dehydrogenase kinase)
- BYSL (bystin like)
- C1orf50 (chromosome 1 open reading frame 50)
- CCDC59 (coiled-coil domain containing 59)
- CCP110 (centriolar coiled-coil protein 110)
- CDCP1 (CUB domain containing protein 1)
- CDK5RAP1 (CDK5RAP1 mitochondrial tRNA methylthiotransferase)
- CMIP (c-Maf inducing protein)
- CPQ (carboxypeptidase Q)
- D2HGDH (D-2-hydroxyglutarate dehydrogenase)
- DAP3 (death associated protein 3)
- DDX27 (DEAD-box helicase 27)
- DDX28 (DEAD-box helicase 28)
- DDX47 (DEAD-box helicase 47)
- DDX56 (DEAD-box helicase 56)
- DHX37 (DEAH-box helicase 37)
- DMAP1 (DNA methyltransferase 1 associated protein 1)
- DRC11 (dynein regulatory complex subunit 11)
- DTX3L (deltex E3 ubiquitin ligase 3L)
- EBNA1BP2 (EBNA1 binding protein 2)
- ENTPD1 (ectonucleoside triphosphate diphosphohydrolase 1)
- ERAP2 (endoplasmic reticulum aminopeptidase 2)
- ERC1 (ELKS/RAB6-interacting/CAST family member 1)
- FAM3C (FAM3 metabolism regulating signaling molecule C)
- FMR1 (fragile X messenger ribonucleoprotein 1)
- GCC1 (GRIP and coiled-coil domain containing 1)
- GNL3 (G protein nucleolar 3)
- GOT2 (glutamic-oxaloacetic transaminase 2)
- GRAMD1C (GRAM domain containing 1C)
- GRSF1 (G-rich RNA sequence binding factor 1)
- HPDL (4-hydroxyphenylpyruvate dioxygenase like)
- IGSF3 (immunoglobulin superfamily member 3)
- ITM2C (integral membrane protein 2C)
- KIFBP (kinesin family binding protein)
- L3MBTL3 (L3MBTL histone methyl-lysine binding protein 3)
- LAGE3 (L antigen family member 3)
- LLGL1 (LLGL scribble cell polarity complex component 1)
- LMF2 (lipase maturation factor 2)
- MANBA (mannosidase beta)
- MED22 (mediator complex subunit 22)
- MRPL34 (mitochondrial ribosomal protein L34)
- NEDE (nephropathy, progressive, with deafness)
- NLE1 (notchless homolog 1)
- NOC2L (NOC2 like nucleolar associated transcriptional repressor)
- NOL11 (nucleolar protein 11)
- NOP16 (NOP16 nucleolar protein)
- NOP2 (NOP2 nucleolar protein)
- NSA2 (NSA2 ribosome biogenesis factor)
- NUDT9 (nudix hydrolase 9)
- ORC2 (origin recognition complex subunit 2)
- PDCD2L (programmed cell death 2 like)
- PDIA4 (protein disulfide isomerase family A member 4)
- PHB1 (prohibitin 1)
- PHB2 (prohibitin 2)
- PHF20L1 (PHD finger protein 20 like 1)
- PHKG2 (phosphorylase kinase catalytic subunit gamma 2)
- PNO1 (partner of NOB1 homolog)
- PNPT1 (polyribonucleotide nucleotidyltransferase 1)
- PPAN (peter pan homolog)
- PRAF2 (PRA1 domain family member 2)
- PRKCI (protein kinase C iota)
- PTGR3 (prostaglandin reductase 3)
- PYCR1 (pyrroline-5-carboxylate reductase 1)
- RAB7B (RAB7B, member RAS oncogene family)
- RABGEF1 (RAB guanine nucleotide exchange factor 1)
- RBM28 (RNA binding motif protein 28)
- RBMX2 (RNA binding motif protein X-linked 2)
- RHOF (ras homolog family member F, filopodia associated)
- RMDN3 (regulator of microtubule dynamics 3)
- RRP15 (ribosomal RNA processing 15 homolog)
- RRP9 (ribosomal RNA processing 9, U3 small nucleolar RNA binding protein)
- SERPINB5 (serpin family B member 5)
- SNTB2 (syntrophin beta 2)
- SRXN1 (sulfiredoxin 1)
- SSBP1 (single stranded DNA binding protein 1)
- SUDS3 (SIN3A corepressor complex component SDS3)
- SUPV3L1 (Suv3 like RNA helicase)
- SURF6 (surfeit 6)
- TAF6 (TATA-box binding protein associated factor 6)
- TMEM230 (transmembrane protein 230)
- TMEM9 (transmembrane protein 9)
- TMLHE (trimethyllysine hydroxylase, epsilon)
- TMUB1 (transmembrane and ubiquitin like domain containing 1)
- TOMM5 (translocase of outer mitochondrial membrane 5)
- TRA2A (transformer 2 alpha homolog)
- TRUB1 (TruB pseudouridine synthase family member 1)
- TSC2 (TSC complex subunit 2)
- UFSP2 (UFM1 specific peptidase 2)
- URB1 (URB1 ribosome biogenesis factor)
- XPC (XPC complex subunit, DNA damage recognition and repair factor)
- YIPF6 (Yip1 domain family member 6)
- YTHDC2 (YTH N6-methyladenosine RNA binding protein C2)
- ZNF219 (zinc finger protein 219)
